# lateral motor column neuron migration

Organism: Danio rerio
Source: Gene Ontology annotations
Aspect: biological process
Evidence codes: ISS sequence or structural similarity

The orderly movement of a lateral motor column neuron from one site to another. A lateral motor column neuron is a motor neuron that is generated only on limb levels and send axons into the limb mesenchyme.

Genes annotated directly (1):
- lhx1a (LIM homeobox 1a): involved in, ISS

Identifier: GO:0097477
Parent terms: is a spinal cord motor neuron migration
